Polyps
Homo sapiens, Harmonizome dataset CTD Gene-Disease Associations

Discrete abnormal tissue masses that protrude into the lumen of the DIGESTIVE TRACT or the RESPIRATORY TRACT. Polyps can be spheroidal, hemispheroidal, or irregular mound-shaped structures attached to the MUCOUS MEMBRANE of the lumen wall either by a stalk, pedunculus, or by a broad base.. A usually exophytic mass attached to the underlying tissue by a broad base or a thin stalk. Polyps can be neoplastic or non-neoplastic. Neoplastic polyps usually represent proliferations of the epithelium, and are commonly seen in the gastrointestinal tract. Polyps of the gastrointestinal tract are often called adenomas, are associated with dysplasia, and may eventually transform into carcinomas. Non-neoplastic polyps may be inflammatory, degenerative, or the result of malformations. -- 2004|A usually exophytic mass attached to the underlying tissue by a broad base or a thin stalk. Polyps can be neoplastic or non-neoplastic. Neoplastic polyps usually represent proliferations of the epithelium, and are commonly seen in the gastrointestinal tract. Polyps of the gastrointestinal tract are often called adenomas, are associated with dysplasia, and may eventually transform into carcinomas. Non-neoplastic polyps may be inflammatory, degenerative, or the result of malformations. (Experimental Factor Ontology, EFO_0000662)

Link: http://ctdbase.org/detail.go?type=disease&acc=MESH:D011127
Set type: disease
Association: gene-disease associations by manual literature curation
Measurement: association by literature curation

Genes (1):
- HIC1 (HIC ZBTB transcriptional repressor 1)
